regulation of protein processing
Drosophila melanogaster, Gene Ontology annotations

Any process that modulates the frequency, rate or extent of protein processing, a protein maturation process achieved by the cleavage of a peptide bond or bonds within a protein.

Identifier: GO:0070613
Synonyms: regulation of protein maturation by peptide bond cleavage
Parent terms: is a regulation of proteolysis; is a regulation of protein maturation
Regulates: regulates protein processing
Child terms with annotated genes: positive regulation of protein processing (1); negative regulation of protein processing (1); regulation of peptide hormone processing (1)
Aspect: biological process
Evidence codes: IDA direct assay; IMP mutant phenotype

Genes annotated directly (2):
- hpo (hippo): involved in, IDA PMID:24137538
- sel (seele): involved in, IMP PMID:20970335

Further genes annotated to more specific terms (2):
CG1724, Spn42Da
